MP_FOCAL_HAIR_LOSS
Mus musculus, MSigDB 2026.2.Mm, Mammalian Phenotype Ontology

focal absence of hair in areas where hair is normally expected; in rodents, often appearing behind the ears and on the tail, resulting in visible patches of skin and uneven spots of hair growth on the body

Exact source: MP:0000418

Members (42):
- Bcl2a1a (B cell leukemia/lymphoma 2 related protein A1a)
- Tmprss6 (transmembrane serine protease 6)
- Hoxc13 (homeobox C13)
- Nexmif (neurite extension and migration factor)
- Otc (ornithine transcarbamylase)
- Gata3 (GATA binding protein 3)
- Alx4 (aristaless-like homeobox 4)
- Far2 (fatty acyl CoA reductase 2)
- Col1a1 (collagen, type I, alpha 1)
- Dsg3 (desmoglein 3)
- Tars1 (threonyl-tRNA synthetase 1)
- Ctsl (cathepsin L)
- Fa2h (fatty acid 2-hydroxylase)
- Col17a1 (collagen, type XVII, alpha 1)
- Ptpn6 (protein tyrosine phosphatase, non-receptor type 6)
- Ptch1 (patched 1)
- Tal1 (T cell acute lymphocytic leukemia 1)
- Vcp (valosin containing protein)
- Cidea (cell death-inducing DNA fragmentation factor, alpha subunit-like effector A)
- Krt71 (keratin 71)
- Ercc2 (excision repair cross-complementing rodent repair deficiency, complementation group 2)
- Dsg4 (desmoglein 4)
- Ndufs4 (NADH:ubiquinone oxidoreductase core subunit S4)
- Eda (ectodysplasin-A)
- Cask (calcium/calmodulin dependent serine protein kinase)
- Grhl1 (grainyhead like transcription factor 1)
- Tom1l2 (target of myb1-like 2 (chicken))
- Edar (ectodysplasin-A receptor)
- Efemp2 (epidermal growth factor-containing fibulin-like extracellular matrix protein 2)
- Col19a1 (collagen, type XIX, alpha 1)
- Awat2 (acyl-CoA wax alcohol acyltransferase 2)
- Mecp2 (methyl CpG binding protein 2)
- Hoxb8 (homeobox B8)
- Aars1 (alanyl-tRNA synthetase 1)
- Mmp14 (matrix metallopeptidase 14 (membrane-inserted))
- Tpp2 (tripeptidyl peptidase II)
- Cc2d2a (coiled-coil and C2 domain containing 2A)
- Csgalnact1 (chondroitin sulfate N-acetylgalactosaminyltransferase 1)
- Aifm1 (apoptosis-inducing factor, mitochondrion-associated 1)
- Edaradd (EDAR associated via death domain)
- Hephl1 (hephaestin-like 1)
- Nsdhl (NAD(P) dependent steroid dehydrogenase-like)
